centrosome cycle
Homo sapiens, miEAA, miRPathDB GO Biological process mature

microRNAs (3):
hsa-miR-192-5p, hsa-miR-193b-3p, hsa-miR-4468
